Gene class: Blood expression cluster 36: Eosinophils - Protein ubiquitination
Species: Homo sapiens
Database: Human Protein Atlas

Genes (179):
ESYT1, PTGDR2, KCNK6, CDIPT, ECH1, CHST13, DPEP2, SUMO2, YJU2, RNF166, KAT8, NDFIP2, RCOR1, TMCC2, ZNF597, F8A3, NSD1, C9orf40, HECTD1, CAT, SPSB3, CYB5R1, CDC26, PMF1-BGLAP, ZDHHC6,
TNFRSF12A, KRT23, SELENOO, ENSG00000257390, METTL9, RRP8, GPR146, BUD31, ANKRD55, NEDD4L, SYF2, DIXDC1, CEACAM21, GGPS1, ZNF516, NDUFA13, CCN3, SMIM12, ANKRD44, AGO3, CHMP2B, TSSC4, EMC10, DNAJA4, WDR25,
BOLA2B, HMOX2, MED21, CHRNB1, ENSG00000285547, TMTC3, TMEM115, CTSA, G6PD, C2CD2L, TNNT1, ZNF230, AUH, TMEM65, FYRD1, SNAI3, TAF9, UBL5, HP, PIK3CB, SLC7A8, OLFM2, FBXL15, C19orf25, SAP18,
TRIM39, HINT3, MEST, WAPL, BLTP1, KLHDC10, SKP1, ENSG00000258674, NLRX1, ZNF524, MIMS2, C11orf98, PDCD6, ACACB, GADD45G, RBM33, ZNF2, OR1F1, RBM42, KBTBD3, RPP21, MPZ, TMA7, MID1IP1, RSRC2,
RNF144A, AURKAIP1, STX4, ENSG00000267168, HYAL3, THYN1, STX3, ANKRD6, RBM22, CD2BP2, FBXO38, AP2A2, C17orf100, MYL6, MZT2A, PPP1R3D, MPC2, C6orf52, PPP1R2, POLR2J, SF3B2, PSMA2, GPATCH3, LRPAP1, MAPK3,
UQCR11, ACSM3, AOC1, RCHY1, CDAN1, DAPK2, BBS12, DSC2, ZNF174, ZNF778, UBTD1, RWDD3, NCBP3, TNIK, HDAC1, F8A2, SUFU, HOMEZ, TRAPPC1, GGT5, GRPEL1, TRIM23, KLHDC8B, SSU72, TSC22D4,
UCK1, TXNDC12, WIPI2, SMIM8, MYH9, NCK2, TM2D1, MFNG, TTI1, KLHL7, ELOB, PPARD, WDR20, GNB1L, BET1L, TTC1, ASNSD1, C9orf78, LTC4S, ANKZF1, ARMC7, ITGB7, H2AZ2, UBE2J2, UBOX5,
DPY30, ASB8, ZNF317, BBLN
